Organism: Homo sapiens
Source: Rat Genome Database disease ontology annotations
Evidence codes: IAGP association of genotype and phenotype

Genes annotated directly (1):
- STAT1 (signal transducer and activator of transcription 1): IAGP from ClinVar; IAGP from OMIM; IAGP from ClinVar PMID:17576681; 8 more

Disease: immunodeficiency 31A
A primary immunodeficiency disease characterized by impaired response to IFNG but not to INFA or IFNB resulting in increased susceptibility to mycobacterial infection that has material basis in heterozygous mutation in the STAT1 gene on chromosome 2q32.2.
Identifier: DOID:0111945
Synonyms: IMD31A; immunodeficiency 31A, mycobacteriosis, autosomal dominant; Mendelian susceptibility to mycobacterial diseases due to partial signal transducer and activator of transcription 1 deficiency; Mendelian susceptibility to mycobacterial diseases due to partial STAT1 deficiency; MSMD due to partial signal transducer and activator of transcription 1 deficiency; MSMD due to partial STAT1 deficiency
Parent terms: is a autosomal dominant disease; is a primary immunodeficiency disease
